Organism: Homo sapiens
Source: Harmonizome dataset PFOCR Pathway Figure Associations 2023
Set type: pathway

Genes (13):
TLR4, IRF3, TLR7, TLR3, IRF5, TLR2, TLR9, IRAK4, CD14, TLR1, TLR8, IRAK1, IRF7

Set: PMC2905230__F1
Simplified Overview of TLR Signaling (Pathway Figure Optical Character Recognition, )
Study: PMC2905230
Link: https://pfocr.wikipathways.org/figures/PMC2905230__F1.html
